Gene list: pleckstrin
Organism: Homo sapiens
Source: Harmonizome dataset Phosphosite Textmining Biological Term Annotations
Set type: biological term
Association: protein-biological term associations by occurrence of biological term in abstracts of publications describing phosphosite on protein
Measurement: association by text-mining

Genes (72):
- FOXO3 (forkhead box O3)
- CD5 (CD5 molecule)
- TP53 (tumor protein p53)
- CAPZA1 (capping actin protein of muscle Z-line subunit alpha 1)
- ILK (integrin linked kinase)
- SGK1 (serum/glucocorticoid regulated kinase 1)
- MAPK8 (mitogen-activated protein kinase 8)
- RPS6KB2 (ribosomal protein S6 kinase B2)
- INSR (insulin receptor)
- SGK3 (serum/glucocorticoid regulated kinase family member 3)
- SRC (SRC proto-oncogene, non-receptor tyrosine kinase)
- PLCG1 (phospholipase C gamma 1)
- AKT1 (AKT serine/threonine kinase 1)
- CLNS1A (chloride nucleotide-sensitive channel 1A)
- SKAP2 (src kinase associated phosphoprotein 2)
- PRKD2 (protein kinase D2)
- AKT3 (AKT serine/threonine kinase 3)
- BAD (BCL2 associated agonist of cell death)
- APPL1 (adaptor protein, phosphotyrosine interacting with PH domain and leucine zipper 1)
- MAPK1 (mitogen-activated protein kinase 1)
- STAT5A (signal transducer and activator of transcription 5A)
- IRS1 (insulin receptor substrate 1)
- GAB1 (GRB2 associated binding protein 1)
- PTPN11 (protein tyrosine phosphatase non-receptor type 11)
- PLCG2 (phospholipase C gamma 2)
- STAP2 (signal transducing adaptor family member 2)
- SH2B2 (SH2B adaptor protein 2)
- BTK (Bruton tyrosine kinase)
- VAV2 (vav guanine nucleotide exchange factor 2)
- CSF1R (colony stimulating factor 1 receptor)
- GAB2 (GRB2 associated binding protein 2)
- DOK1 (docking protein 1)
- CYTH2 (cytohesin 2)
- PDE3A (phosphodiesterase 3A)
- GSK3B (glycogen synthase kinase 3 beta)
- PDGFRB (platelet derived growth factor receptor beta)
- CERT1 (ceramide transporter 1)
- FOXO1 (forkhead box O1)
- PDPK1 (3-phosphoinositide dependent protein kinase 1)
- DGKD (diacylglycerol kinase delta)
- STAT3 (signal transducer and activator of transcription 3)
- MTOR (mechanistic target of rapamycin kinase)
- GSK3A (glycogen synthase kinase 3 alpha)
- EGFR (epidermal growth factor receptor)
- IRS2 (insulin receptor substrate 2)
- RPS6 (ribosomal protein S6)
- ECT2 (epithelial cell transforming 2)
- DOK2 (docking protein 2)
- PRKD1 (protein kinase D1)
- FGD1 (FYVE, RhoGEF and PH domain containing 1)
- PRKCZ (protein kinase C zeta)
- JUN (Jun proto-oncogene, AP-1 transcription factor subunit)
- NOS3 (nitric oxide synthase 3)
- PLCD1 (phospholipase C delta 1)
- AKT2 (AKT serine/threonine kinase 2)
- GRB10 (growth factor receptor bound protein 10)
- DGKK (diacylglycerol kinase kappa)
- RPS6KB1 (ribosomal protein S6 kinase B1)
- TEK (TEK receptor tyrosine kinase)
- PRKAA1 (protein kinase AMP-activated catalytic subunit alpha 1)
- NDRG1 (N-myc downstream regulated 1)
- MAP3K5 (mitogen-activated protein kinase kinase kinase 5)
- PRKCD (protein kinase C delta)
- PLEK (pleckstrin)
- VAV1 (vav guanine nucleotide exchange factor 1)
- H3C1 (H3 clustered histone 1)
- MAPK3 (mitogen-activated protein kinase 3)
- ERBB2 (erb-b2 receptor tyrosine kinase 2)
- DAPP1 (dual adaptor of phosphotyrosine and 3-phosphoinositides 1)
- IL6ST (interleukin 6 cytokine family signal transducer)
- RAF1 (Raf-1 proto-oncogene, serine/threonine kinase)
- SNCA (synuclein alpha)
